Organism: Homo sapiens
Source: Harmonizome dataset DisGeNET Gene-Disease Associations
Set type: disease
Association: gene-disease associations curated from genetic association studies
Measurement: genetic association by data aggregation from genome-wide association and other genetic association studies

Genes (39):
- TSHR (thyroid stimulating hormone receptor)
- ZNF654 (zinc finger protein 654)
- PTCH1 (patched 1)
- CCND1 (cyclin D1)
- CDKN1B (cyclin dependent kinase inhibitor 1B)
- TPO (thyroid peroxidase)
- ERAP2 (endoplasmic reticulum aminopeptidase 2)
- RNH1 (ribonuclease/angiogenin inhibitor 1)
- GDF1 (growth differentiation factor 1)
- NRAS (NRAS proto-oncogene, GTPase)
- S100A4 (S100 calcium binding protein A4)
- PAX8 (paired box 8)
- NQO1 (NAD(P)H quinone dehydrogenase 1)
- TP53 (tumor protein p53)
- LGALS3 (galectin 3)
- PPARG (peroxisome proliferator activated receptor gamma)
- TAS2R38 (taste 2 receptor member 38)
- CRYZ (crystallin zeta)
- MEDAG (mesenteric estrogen dependent adipogenesis)
- VIM (vimentin)
- CAV1 (caveolin 1)
- LAMC2 (laminin subunit gamma 2)
- CCDC6 (coiled-coil domain containing 6)
- HIF1A (hypoxia inducible factor 1 subunit alpha)
- PPP1R13L (protein phosphatase 1 regulatory subunit 13 like)
- SHC3 (SHC adaptor protein 3)
- TG (thyroglobulin)
- CD59 (CD59 molecule (CD59 blood group))
- SLC5A5 (solute carrier family 5 member 5)
- CD82 (CD82 molecule)
- BRAF (B-Raf proto-oncogene, serine/threonine kinase)
- F9 (coagulation factor IX)
- NQO2 (N-ribosyldihydronicotinamide:quinone dehydrogenase 2)
- ALK (ALK receptor tyrosine kinase)
- SERPINF1 (serpin family F member 1)
- ANKRD36B (ankyrin repeat domain 36B)
- FOXP3 (forkhead box P3)
- VEGFA (vascular endothelial growth factor A)
- RET (ret proto-oncogene)

Gene set: Papillary Thyroid Microcarcinoma
Link: https://www.disgenet.org/browser/0/1/0/C1709457
